protein-losing enteropathy
Rattus norvegicus, Rat Genome Database disease ontology annotations

Pathological conditions in the INTESTINES that are characterized by the gastrointestinal loss of serum proteins, including SERUM ALBUMIN; IMMUNOGLOBULINS; and at times LYMPHOCYTES. Severe condition can result in HYPOGAMMAGLOBULINEMIA or LYMPHOPENIA. Protein-losing enteropathies are associated with a number of diseases including INTESTINAL LYMPHANGIECTASIS; WHIPPLE'S DISEASE; and NEOPLASMS of the SMALL INTESTINE.

Identifier: DOID:10611
Synonyms: CD55-RELATED CONDITION; CHAPLE; COMPLEMENT HYPERACTIVATION, ANGIOPATHIC THROMBOSIS, AND PROTEIN-LOSING ENTEROPATHY; COMPLEMENT HYPERACTIVATION-ANGIOPATHIC THROMBOSIS-PROTEIN-LOSING ENTEROPATHY SYNDROME; Exudative Enteropathies; Exudative Enteropathy
Parent terms: is a intestinal disease
Evidence codes: ISO sequence orthology

Genes annotated directly (6):
- C3 (complement C3): ISO from ClinVar PMID:25741868
- Agrn (agrin): ISO from ClinVar PMID:25741868
- Cd55 (CD55 molecule (Cromer blood group)): ISO from CTD; ISO from OMIM; ISO from ClinVar PMID:16199547
- Xdh (xanthine dehydrogenase): ISO from ClinVar PMID:25741868
- Tmem208 (transmembrane protein 208): ISO from ClinVar PMID:25741868
- Antxr2 (ANTXR cell adhesion molecule 2): ISO from ClinVar PMID:12973667
